# Endothelial progenitor cell, Bone marrow

Organism: Homo sapiens
Source: CellMarker 2.0
Tissue: Bone marrow
Condition: normal

Marker genes (9):
- CD34 (CD34 molecule): experiment (PMID 21672077, 25965197, 27110541)
- FLT3 (fms related receptor tyrosine kinase 3): reported as CD135; experiment (PMID 27110541)
- KIT (KIT proto-oncogene, receptor tyrosine kinase): reported as CD117; experiment (PMID 21672077)
- NANOG (Nanog homeobox): experiment (PMID 21672077)
- PECAM1 (platelet and endothelial cell adhesion molecule 1): reported as CD31; experiment (PMID 25965197, 27110541)
- PROM1 (prominin 1): reported as CD133; experiment (PMID 21672077, 25965197)
- THY1 (Thy-1 cell surface antigen): reported as CD90; experiment (PMID 27110541)
- VE-Cadherin: experiment (PMID 25965197)
- VEGFR-2: experiment (PMID 25965197)

Cell Ontology: CL:0002619
Papers: Over-expression of sphingosine kinase-1 enhances a progenitor phenotype in human endothelial cells. Microcirculation (New York, N.Y. : 1994) 2011 (PMID 21672077) | Differentiation of C57/BL6 mice bone marrow mononuclear cells into early endothelial progenitors cells in different culture conditions. Cell biology international 2015 (PMID 25965197) | Human Bone Marrow Subpopulations Sustain Human Islet Function and Viability In vitro. British journal of medicine and medical research 2015 (PMID 27110541)
